GOBP_NUCLEAR_RECEPTOR_MEDIATED_SIGNALING_PATHWAY
Homo sapiens, MSigDB 2026.2.Hs, GO biological process

nuclear receptor-mediated signaling pathway

Exact source: GO:0141193

Members (191):
ABHD2, ACTN4, AKR1C3, ALOX15, ALOX15B, ALOXE3, AR, ASXL1, ASXL2, BMAL1, BMP2, BRCA1, C1orf116, CALCOCO1, CALR, CARM1, CCDC62, CDK12, CITED2, CLOCK, CNOT1, CNOT2, CNOT9, CRY1, CRY2,
CST11, CTBP2, CYP24A1, CYP26A1, CYP26B1, CYP26C1, CYP27B1, DAB2, DAXX, DDRGK1, DDX17, DDX5, DDX54, DEFA1, DEFA1B, DEFA3, DHRS3, DNAAF4, EFCAB6, EGLN2, EP300, ESR1, ESR2, ESRRA, ESRRB,
ESRRG, EZH2, FABP5, FAM120B, FOXA1, FOXH1, FOXP1, GPER1, GPS2, HDAC1, HDAC2, HDAC6, HEYL, HMGA2, HUWE1, ISL1, JAK2, JUND, KANK2, KDM1A, KDM3A, KDM4C, KDM5D, KLF2, KMT2D,
LATS1, LBH, LEP, LMO3, MED1, MIR208A, MIR27B, MIR34A, MIR613, MN1, NCOA1, NCOA2, NCOA3, NCOA4, NCOR1, NCOR2, NEDD4, NKX3-1, NODAL, NR0B1, NR1D1, NR1H2, NR1H4, NR2C1, NR2E1,
NR2E3, NR3C1, NR3C2, NR4A3, OR51E2, PADI2, PAGR1, PAK1, PAQR3, PAQR7, PAQR8, PARK7, PARP1, PDE3A, PDK3, PER1, PGR, PGRMC2, PHB1, PIAS2, PIM1, PKN1, PLA2G10, PLIN5, PLPP1,
PMEPA1, POU4F2, PPARA, PPARD, PPARG, PPARGC1B, PPP5C, PRAME, PRMT2, PTF1A, PTGIS, RARA, RARB, RARG, RBFOX2, RHOXF1, RNF14, RNF6, RWDD1, RXRA, RXRB, RXRG, SAFB, SAFB2, SCGB2A1,
SCGB2A2, SFRP1, SIRT1, SMARCA4, SNAI2, SNW1, SP100, SRARP, SRC, STRN3, STUB1, TADA3, TAF1, TBX1, TCF21, TCF7L2, THRA, THRB, TMF1, TP63, TRERF1, TRIM16, TRIM68, TRIP4, TWIST1,
UBA5, UBE3A, UBR5, UFL1, UFM1, UFSP2, USP26, VDR, VPS11, VPS18, WBP2, YWHAH, ZBTB7A, ZDHHC7, ZMIZ1, ZNF366
